TBA (M241)
Homo sapiens, Blood transcription modules (Li and others, 2014)

Genes (10):
TBC1D3C, CALCA, PAN2, LOC641298, TBC1D3F, AHSA2P, LOC595101, CCNL2, LOC440354, TBC1D3H
